Organism: Rattus norvegicus
Source: Gene Ontology annotations
Aspect: biological process
Evidence codes: IDA direct assay; ISO sequence orthology

Genes annotated directly (1):
- Ahr (aryl hydrocarbon receptor): involved in, IDA PMID:26372666

Genes annotated directly: acts upstream of or within, ISO (7):
- Kdm5b (lysine demethylase 5B)
- Mst1 (macrophage stimulating 1)
- Slit2 (slit guidance ligand 2)
- Robo1 (roundabout guidance receptor 1)
- Slc12a2 (solute carrier family 12 member 2)
- Ccl11 (C-C motif chemokine ligand 11)
- Csf1 (colony stimulating factor 1)

GO term: mammary duct terminal end bud growth
The morphogenetic growth of the large, club-shaped terminal end of a mammary gland duct during prepubertal growth and during puberty.
Identifier: GO:0060763
Parent terms: is a developmental growth involved in morphogenesis; part of mammary gland duct morphogenesis
